Organism: Pseudomonas aeruginosa PAO1
Source: Gene Ontology annotations
Aspect: molecular function
Evidence codes: IBA biological aspect of ancestor; IEA electronic annotation

Genes annotated directly (1):
- PA3980 ((dimethylallyl)adenosine tRNA methylthiotransferase): enables, IEA; IBA

GO term: tRNA-2-methylthio-N(6)-dimethylallyladenosine(37) synthase activity
Catalysis of the reaction: N(6)-dimethylallyladenosine(37) in tRNA + [sulfur carrier]-SH + AH2 + 2 S-adenosyl-L-methionine = 2-methylsulfanyl-N(6)-dimethylallyladenosine(37) in tRNA + [sulfur carrier]-H + 5'-deoxyadenosine + L-methionine + A + S-adenosyl-L-homocysteine + 2 H+.
Identifier: GO:0035597
Synonyms: i6A methylthiotransferase activity; N6-isopentenyladenosine methylthiotransferase activity; tRNA-2-methylthio-N(6)-dimethylallyladenosine synthase activity
Parent terms: is a methylthiotransferase activity; is a catalytic activity, acting on a tRNA
